NONMMUG024281
Mus musculus, miEAA, NPInter mature

microRNAs (13):
- mmu-miR-1907
- mmu-miR-15b-5p
- mmu-miR-6240
- mmu-miR-6342
- mmu-miR-195a-5p
- mmu-miR-6419
- mmu-miR-16-5p
- mmu-miR-22-3p
- mmu-miR-497a-5p
- mmu-miR-15a-5p
- mmu-miR-503-5p
- mmu-miR-6353
- mmu-miR-322-5p
